Organism: Aspergillus nidulans FGSC A4
Source: Gene Ontology annotations
Aspect: molecular function
Evidence codes: IBA biological aspect of ancestor

Genes annotated directly (3):
- ANIA_06091 (Zn(II)2Cys6 transcription factor): enables, IBA
- ANIA_08125 (putative C6 transcription factor): enables, IBA
- ANIA_08918 (Zn(II)2Cys6 transcription factor): enables, IBA

GO term: flavin prenyltransferase activity
Catalysis of the reaction: dimethylallyl phosphate + FMNH2 = phosphate + prenyl-FMNH2.
Identifier: GO:0106141
Parent terms: is a prenyltransferase activity
